Organism: Homo sapiens
Source: Gene Ontology annotations
Aspect: biological process
Evidence codes: IBA biological aspect of ancestor; IDA direct assay; IMP mutant phenotype; NAS non-traceable author statement

Genes annotated directly (3):
- LILRB1 (leukocyte immunoglobulin like receptor B1): involved in, NAS PMID:18550825; IBA
- HLA-G (major histocompatibility complex, class I, G): involved in, IDA PMID:20702625
- LILRB2 (leukocyte immunoglobulin like receptor B2): involved in, IMP PMID:14971032; IDA PMID:20702625; IBA

Genes annotated directly: involved in, IBA (39):
A0A191URJ7, A0A1W2PQF6, A0A1W2PRS3, A0A2R8YCY7, A0A5F9Z9Y6, A0A5F9ZH88, FCAR, GP6, KIR2DL1, KIR2DL2, KIR2DL3, KIR2DL4, KIR2DL5A, KIR2DL5B, KIR2DP1, KIR2DS1, KIR2DS2, KIR2DS3, KIR2DS4, KIR2DS5, KIR3DL1, KIR3DL2, KIR3DL3, KIR3DP1, KIR3DS1,
KIR3DX1, LAIR1, LAIR2, LILRA1, LILRA2, LILRA3, LILRA4, LILRA5, LILRA6, LILRB3, LILRB4, LILRB5, LOC128966728, NCR1

Further genes annotated to more specific terms (4):
- LYN (LYN proto-oncogene, Src family tyrosine kinase)
- CLEC12B (C-type lectin domain family 12 member B)
- KLRC1 (killer cell lectin like receptor C1)
- PSG9 (pregnancy specific beta-1-glycoprotein 9)

GO term: immune response-inhibiting cell surface receptor signaling pathway
The series of molecular signals initiated by an extracellular ligand binding to a receptor on the surface of the target cell capable of inhibiting an immune response.
Identifier: GO:0002767
Synonyms: immune response-inhibiting cell surface receptor signalling pathway
Parent terms: is a immune response-inhibiting signal transduction; is a immune response-regulating cell surface receptor signaling pathway
Child terms with annotated genes: natural killer cell inhibitory signaling pathway (3); Fc receptor mediated inhibitory signaling pathway (5)
